Organism: Homo sapiens
Source: Harmonizome dataset CTD Gene-Chemical Interactions
Set type: chemical
Association: gene-chemical associations by manual literature curation
Measurement: association by literature curation

Genes (7):
- SHBG (sex hormone binding globulin)
- UGT2B15 (UDP glucuronosyltransferase family 2 member B15)
- SULT1E1 (sulfotransferase family 1E member 1)
- ESR2 (estrogen receptor 2)
- GSTP1 (glutathione S-transferase pi 1)
- ESR1 (estrogen receptor 1)
- AFP (alpha fetoprotein)

Set: Dienestrol
Link: http://ctdbase.org/detail.go?type=chem&acc=D004028
